Organism: Homo sapiens
Source: Enrichr library Rare Diseases GeneRIF Gene Lists
Set type: genes associated with a disease
Resource: https://www.ncbi.nlm.nih.gov/gene/about-generif

Genes (41):
- BIRC5 (baculoviral IAP repeat containing 5)
- ADRB3 (adrenoceptor beta 3)
- ANXA2 (annexin A2)
- CD274 (CD274 molecule)
- ROCK1 (Rho associated coiled-coil containing protein kinase 1)
- RICTOR (RPTOR independent companion of MTOR complex 2)
- YAP1 (Yes1 associated transcriptional regulator)
- VEGFA (vascular endothelial growth factor A)
- CXCL1 (C-X-C motif chemokine ligand 1)
- SERBP1 (SERPINE1 mRNA binding protein 1)
- ROCK2 (Rho associated coiled-coil containing protein kinase 2)
- FOSB (FosB proto-oncogene, AP-1 transcription factor subunit)
- MME (membrane metalloendopeptidase)
- RB1 (RB transcriptional corepressor 1)
- KLF2 (KLF transcription factor 2)
- ATRX (ATRX chromatin remodeler)
- CAMTA1 (calmodulin binding transcription activator 1)
- KDR (kinase insert domain receptor)
- ANPEP (alanyl aminopeptidase, membrane)
- PECAM1 (platelet and endothelial cell adhesion molecule 1)
- ROS1 (ROS proto-oncogene 1, receptor tyrosine kinase)
- EGF (epidermal growth factor)
- WWTR1 (WW domain containing transcription regulator 1)
- MTOR (mechanistic target of rapamycin kinase)
- ENG (endoglin)
- FOS (Fos proto-oncogene, AP-1 transcription factor subunit)
- PGF (placental growth factor)
- PROX1 (prospero homeobox 1)
- ANGPT2 (angiopoietin 2)
- LDLR (low density lipoprotein receptor)
- TNFRSF8 (TNF receptor superfamily member 8)
- ZFP36 (ZFP36 zinc finger CCCH-type)
- ANGPT1 (angiopoietin 1)
- CLDN5 (claudin 5)
- FLT4 (fms related receptor tyrosine kinase 4)
- MAF (MAF bZIP transcription factor)
- TFE3 (transcription factor binding to IGHM enhancer 3)
- ADRB2 (adrenoceptor beta 2)
- SLC2A1 (solute carrier family 2 member 1)
- PDPN (podoplanin)
- COL18A1 (collagen type XVIII alpha 1 chain)

Set: Hemangioendothelioma
